Gene list: acanthoma
Species: Homo sapiens
Database: Harmonizome dataset DISEASES Text-mining Gene-Disease Association Evidence Scores
Set type: disease
Association: gene-disease associations from automated text-mining of biomedical literature
Measurement: association by text-mining

Genes (15):
CLEC2A, KRT10, HPD, KRT1, MSH2, PTGER4, MLH1, KRT14, MIB1, PMS2, PCNA, CABIN1, KRT5, MSH6, KRT7
